Relations of Homo sapiens EDDM3A in MSigDB transcription factor motif sets, through Pathway Commons

EDDM3A has its expression controlled by LEF1.